FIGLA (folliculogenesis specific bHLH transcription factor)
Homo sapiens, ChEA3 tissue library, innate immunity

Content: genes co-expressed with the factor in samples of this tissue

Co-expressed genes (300):
ENTR1P1, CALCA, GPR55, CASR, AC234582.2, RPL39P5, KCNE5, RP11-640M9.4, DRGX, MTND5P12, BLOC1S2P1, CRLF2, EHF, LINC03040, LAD1, SLC39A12, ENO1P1, MAP3K14, SINHCAFP1, FNBP1, CCR12P, HPD, LORICRIN, GJA3, ASNSP1,
IL6STP1, EDARADD, CALCRL, LAMP3, TGFA, AC015688.3, COL17A1, AP000936.1, CES5A, OR9I3P, OTUD4P1, TRH, RTP5, RFTN1, ASNSP4, DAPP1, AL034550.1, GUCY2F, RPL36AP15, ETV3, CD83, CLEC4F, NIBAN1, ANKRD33B, GAL3ST2,
EDEM1, TVP23A, NR4A3, CST7, FOXD4L3, CFAP46, RP11-247I13.3, NDE1, GPR157, HSH2D, GOLGA8K, KCNN1, GOLGA8H, SERPINB1, CD86, ADAM19, CSF2RA, PADI1, CCR7, OAS3, STK4, RP11-107F6.4, ZDHHC18, KDM2B, TTYH2,
CASP7, MYO1G, CACNB3, SPRED2, TRIM31, CH17-78J1.1, GPR17, RHOF, ZER1, TBC1D13, PTENP1, HLA-DQA1, RP5-1028K7.3, CYTH1, P2RX3, RAP2CP1, RP11-432N13.2, FAM135B, BIRC3, JADE2, CD80, TOMM34, TNNT2, CASZ1, CD207,
AC008984.5, GPC5, CTA-85E5.6, BCL9L, HCRTR1, CNN2P4, NUB1, CGN, XXBAC-BPG246D15.9, CYTIP, SINHCAF, SLCO5A1, RP13-128O4.3, CLIC2, RUBCN, TBPL2, CYRIA, TBC1D10A, SIAH2, PADI2, CUL1, CARD17P, MTCYBP18, NET1, L3MBTL4,
FSCN1, AC007395.4, AC234582.1, TMEM139, CD74, NEU4, MX2, CNPPD1, NONOP2, ST8SIA4, SOCS2, MAP3K13, NFKB1, EYA4, CEP135, PRRG4, CCL22, YPEL5, SOCS5P1, MMP25, SERPINB9, ADAM8, PPIAP28, CFLAR, CHAC1,
XPO6P1, RP11-5P22.1, DSG2, OR2AL1P, HERC6, CDK2, RALGAPA1P1, ZBTB32, TRAFD1, TBC1D4, ACOT9, JADE3, ENPP4, RP3-339A18.3, FOXD4L1, CERS6, SNX18P26, CYP21A2, CNOT10, IL4I1, AC013444.1, AB019441.29, ID2, USP41P, ZBTB46,
TBC1D17, BCL2L11, PPP1R16B, AC091654.7, EEF1A1P1, IMPDH1P10, UNC93B2, TMEM229B, AC079776.4, TXN, ZNF496, BORCS8P1, LY75, CD5, NEMP1, EHHADH, AC006449.1, AC006449.2, CBX6, RP11-528A10.1, NAA25, CFP, ZNF620, PHETA2, AP000351.13,
ADM2, HLA-DRA, GPR137B, TMEM255A, RP4-560B9.6, ZBTB38, CTLA4, VOPP1, AF111168.1, C17orf67, WHAMM, SUN5, DUSP5, RPL37P6, ARAP2, STAT5A, SERPINA6, RAB8B, TDRD7, GUCA2B, PRPF38AP2, BMAL2, SYMPK, ATP5MC1P1, TMEM268,
ZC3H7B, ETV6, ATXN7, HOMER2, ANO9, MMP12, JUP, REPIN1, PARP4P2, ST3GAL2, TNFSF13B, AD000091.3, DENND1B, REL, RP11-251G23.2, TMEM131, IL36R, PKD1P5, SIPA1L1, HLA-DRB1, HMSD, AC010733.5, IER5, RAB9A, TES,
TCFL5, GPR171, EBI3, ALG2, UBE2Z, AMBRA1, PTGER4, RP11-346C16.4, SRGAP2, RP11-757O6.6, GLTPD2, SLC37A1, RP11-136B18.1, OAS2, LANCL2, CTD-2576F9.1, MCOLN2, UBE2F, WDR1, PDGFRL, ZXDA, MTMR4, SNX11, MTHFD2, XPO6,
RNF213, ZC3H4, POGLUT1, RAB30, RPL4P6, UBR4, XAF1, CHST7, MUC1, ZC3H7A, HLA-DPA1, NFE2L3, TAB2, SYTL3, TRAF1, ANKRD20A9P, NEK3, LCT, NBPF26, HIVEP1, BCL2L13, SEMA7A, TBC1D3K, SCN11A, DHX58
